increased protein localization to microtubule cytoskeleton during vegetative growth
Schizosaccharomyces pombe, PomBase single-locus phenotype annotations

A cell phenotype observed in the vegetative growth phase of the life cycle in which the localization of a protein to the microtubule cytoskeleton is increased.

Identifier: FYPO:0000932
Synonyms: increased protein localisation to microtubule cytoskeleton during vegetative growth
Parent terms: is a abnormal protein localization to microtubule cytoskeleton during vegetative growth
Child terms with annotated genes: increased protein localization to microtubule plus-end (2)

Genes whose perturbation gives this phenotype (1):
- pka1 (cAMP-dependent protein kinase catalytic subunit Pka1): pka1delta (deletion, microscopy) PMID:26443240

Further genes annotated to more specific terms (2):
nda3, mal3
